Organism: Dictyostelium discoideum
Source: Gene Ontology annotations
Aspect: biological process
Evidence codes: IEA electronic annotation; IGI genetic interaction; IMP mutant phenotype

Genes annotated directly (10):
- DDB_G0274805 (SH3 domain-containing protein): acts upstream of or within, IMP PMID:24463811
- dymB (dynamin B): acts upstream of or within, IMP PMID:21086149
- p2xA (P2X receptor): acts upstream of or within, IGI with p2xD, p2xE, p2xC, p2xB PMID:19833731 | involved in, IEA
- p2xB (hypothetical protein): acts upstream of or within, IGI with p2xD, p2xE, p2xC, p2xA PMID:19833731 | involved in, IEA
- p2xC (hypothetical protein): acts upstream of or within, IGI with p2xD, p2xE, p2xB, p2xA PMID:19833731 | involved in, IEA
- p2xD (hypothetical protein): acts upstream of or within, IGI with p2xE, p2xC, p2xB, p2xA PMID:19833731 | involved in, IEA
- p2xE (hypothetical protein): acts upstream of or within, IGI with p2xD, p2xC, p2xB, p2xA PMID:19833731 | involved in, IEA
- rab11A (Rab GTPase): involved in, IMP PMID:24335649
- sodC (superoxide dismutase): involved in, IMP PMID:33118157
- xacA (RhoGAP domain-containing protein): acts upstream of or within, IMP PMID:11285226

GO term: cellular hypotonic response
Any process that results in a change in state or activity of a cell (in terms of movement, secretion, enzyme production, gene expression, etc.) as a result of detection of, or exposure to, a hypotonic environment, i.e. an environment with a lower concentration of solutes than the organism or cell.
Identifier: GO:0071476
Synonyms: cellular hypo-osmotic response
Parent terms: is a hypotonic response; is a cellular response to osmotic stress
